retinitis pigmentosa 38
Danio rerio, Alliance of Genome Resources disease annotations

A retinitis pigmentosa that has material basis in mutation in the MERTK gene on chromosome 2q13.

Identifier: DOID:0110367
Synonyms: progressive retinal atrophy, MERTK-related; ROD-CONE DYSTROPHY, CHILDHOOD-ONSET; RP38
Parent terms: is a autosomal recessive disease; is a retinitis pigmentosa
Evidence codes: IEA electronic annotation

Associated genes (1):
- mertka (c-mer proto-oncogene tyrosine kinase a): implicated via orthology, IEA based on MERTK (Hsa)
